Gene list: hsa-miR-524-5p
Species: Homo sapiens
Database: Harmonizome dataset TargetScan Predicted Conserved microRNA Targets
Link: http://www.targetscan.org/cgi-bin/targetscan/vert_70/targetscan.cgi?mirg=hsa-miR-524-5p
Set type: microRNA
Association: target gene-microRNA associations predicted using conserved miRNA seed sequences
Measurement: association by computational motif search

Genes (1927):
ADCY6 ZNF655 MRPS9 DLX1 KCNN4 BCOR DCAF7 HDAC1 TXNIP RSBN1 FBXO30 CHN2 APPL2 SLC40A1 FZD2 ASH1L TMX4 IGSF11 CACNA2D2 GATAD2B ANGPTL7 SGMS1 CRELD2 DKK2 RBM39
FAM181A KIF2A CSNK1E INIP CSMD3 PRKAB1 FAM131A EP400 ZBTB43 PPP1R1B EGFL6 CD276 H1-0 ECT2 SELENOS FOXD3 TAF8 CNOT2 SAMD13 RAI14 CDC42BPB SLC71A1 BZW1 MYO5C VCAN
PTPN13 SH3KBP1 MTM1 TRAK1 TBCCD1 EPOP TMSB4X HNRNPK AGGF1 ELAPOR1 WDR43 PLSCR3 GNA13 CLK1 B4GALT1 PIP4K2C TRIM23 NOP58 PDE5A BMERB1 GJB7 IKZF2 FAM169A C1D LARP1
SEC24B GMFB PCDH9 FAM184A ZNF106 HADHB LRRTM3 TMPRSS11B LIPA RBBP5 CDC7 CD47 MEOX2 TMSB4XP8 TAB2 BCL10 LEF1 ZNF24 ATP2B2 RBM48 CREBRF THSD7A SRPK1 MOSPD1 HEY2
PHF20L1 CPEB3 ADRA2C CNRIP1 NLGN3 CEP128 SMIM11 EPHA5 TEAD1 MDGA2 KRTCAP2 NRK GPBP1 TMEM161B SMAD3 DACT3 NAV3 WDR74 PUM1 PXDN KLHL23 PPP5C BSDC1 KANSL2 PHOSPHO2-KLHL23
SBF2 ADAMTSL3 CRMP1 DEUP1 ATP8A1 CNTNAP3 RAB1A ADK SOX8 CRTC1 SRSF2 NKRF ELAVL2 AZI2 CSDE1 TOMM34 WIPF1 VCPIP1 INSIG2 COL3A1 GRID1 DIP2A CPEB2 LTN1 NACC2
FKBP14 CLMN MMAB RAB27A CYTH2 NCOA1 IGSF3 ANP32B WDR44 TRAPPC13 TMEM107 NSD1 SLC25A26 MSRB3 CILK1 CABIN1 NR4A2 TP53INP1 INTS6 TJP2 SNTB2 HECTD1 ATXN2 NIBAN1 ATXN7L3
CPNE2 CDH9 SLC6A6 KIN MEOX1 MRS2 ELOA TAF12 TAF1A L3MBTL3 HEY1 LINGO1 STAT4 SEZ6L SNAP91 PCID2 NFYB DLX6 RBM26 GRIN3A MAMLD1 TMED6 SULF1 MATCAP2 POU3F1
TFDP2 LRRC31 CASK HOXB8 STRBP LHX6 TSNAX SP1 RNF130 MYO1B TGFB3 EPB41 TM4SF1 PLAGL2 TERF2IP CETN2 PEX5 PTPRE RAB11B GREB1 MTSS1 CP FAM133B PIMREG TFAP4
SERF2 ADGRL2 KLHL12 IGIP CDK2AP1 SOSTDC1 DOCK1 PPHLN1 SNW1 IL1A CCAR2 NUP98 BRD4 PALM2AKAP2 CDCA7L DLG5 RNF220 CIAO2A PDE10A SGMS2 HMGA2 IRX5 HOXB7 SESTD1 SMURF2
PCGF2 SAXO6 POC5 ASB13 DENND5B CDC42 ARHGAP33 AIF1L C11orf58 PPFIA3 ZCCHC4 SOX4 SORT1 PLCXD3 RLBP1 ING5 PPIL4 GLI3 PPM1B HIVEP2 HNF1B PRPF38B PIP5K1A SKIL SRSF10
RNF122 SYF2 HEG1 SEH1L WDR72 CREM PRKX STK35 BDNF SP3 SINHCAF CA13 BET1 PNISR RAB12 PDIA3 CELF1 PARP8 SOX9 MYT1L MAK HCN1 PDIK1L TMEM170B RSBN1L
BTBD7 OPA1 CNR1 GBX2 LSM8 TPCN1 RCE1 ZFP91 ZCCHC17 PRKRA HEPACAM RIOK1 RP2 BOD1L1 KMT5A SPAG9 TUFT1 NECAP1 DIRAS2 DNALI1 NOD2 SLC26A7 SEPTIN8 RAP1GDS1 SMOC2
ARFGAP3 LYRM7 PTPRU ARGLU1 SORL1 TLCD4 WIPF3 CAPN9 FAM13A ITGA3 NPC1 IFT70B CALU TRAPPC8 EGR1 COL1A2 PCM1 HOOK3 ZMIZ1 CEP350 AKIRIN1 EBF2 ZNF362 ATL1 PTPN2
SLC34A2 MAP4K3 OSBPL10 CEP57 LGR4 KIF24 YY1 ERLIN2 HYCC1 TSC22D2 LRCH1 LMO3 SPRY4 IRAK4 TM4SF4 GLUD1 FGD6 RNF216 AFDN AUNIP GAS1 JAZF1 BAZ2B HNRNPA2B1 IWS1
CMAS ARMC8 SLC1A3 ADD1 DUSP6 OXSR1 ADAM10 NLGN4Y OSTM1 EGR2 AP2B1 ITM2C AUTS2 SHOX2 PITPNA GALNT7 C1orf174 SLC39A11 KDM6A ARHGAP35 MARCHF1 TMEM26 E2F6 LRBA MLLT6
PTPRS HOXC8 SLC9A8 METTL9 LAMTOR5 TCERG1L OGFR HK1 RAB5B FCHO2 ADGRA2 EDN3 AMMECR1L ADNP APPL1 CDH2 BICRAL SNX18 IRX6 TMEM184B NWD2 TFRC ZWILCH ARHGEF17 CA8
NUDT5 LMO4 SLC16A14 MBNL1 TAOK1 KLF13 GSPT2 CXCL12 RANBP9 KDR GPM6A NACC1 ASTN2 STARD3NL STAT5A CBX5 LDLR EBF3 APBA1 ARIH1 KPNA1 JMY TET3 POLR1A SETD2
WAC SDC2 MMP24 TBC1D4 G2E3 TNFSF11 KMT2E THRAP3 KALRN TANC1 PALLD MOSPD2 KCNQ3 APLP2 ARX PDCL DHX40 TNKS2 BCORL1 RBM23 FAM135B NFATC1 HELZ ADNP2 UBQLN4
NEK4 LRRFIP2 MXD1 CELSR3 GRM5 EMCN CHD5 PARP11 WNK1 GLCE RNPS1 USP27X DEDD RBM18 PEX3 REXO2 STYX BCAN CADM1 DIP2C HES1 SIPA1L2 MAGEL2 TRIM8 YWHAQ
MAML3 ANGEL2 OSER1 JMJD1C TRIB1 PRDM1 GORASP2 C1orf141 WASF2 CCSER1 TCF7L2 NDST3 SRSF6 ZNF583 GSPT1 NLK UBE2E3 SCAMP5 KIF5A EFNB1 FAM13C SOS1 NLGN4X PLD2 ANP32E
CBX3 ENOX2 KLF6 MECOM MIA3 LAMP2 NSG1 EFEMP1 RNASEL RYR2 TMEM39B MB21D2 NRXN3 SLC44A2 PKN2 MACIR ACTBL2 TLX3 OTULINL MYRF NBEA SIK3 PATZ1 SMARCAD1 TLE4
JADE2 SPCS3 SORBS1 PPP6C SEL1L3 ANKRD50 TLL1 RARB ULK2 NUP160 CTF1 ZMYND12 TAF1 WDFY3 SLITRK4 TMEM158 API5 NEUROG2 PGAP1 ARHGAP31 ATXN7L1 GMEB2 LSM14A ERBIN SNIP1
KAT6A ACSL6 BMPR1A UNKL FAM76B FAM76A DCP2 FGA PSMD7 LRRC32 CMTM4 MAST3 KLLN DBN1 SPEN ETNK1 ELK4 RAPSN MATR3 SLC5A9 PKDCC ZSWIM6 KHDC4 C2orf72 TMEM33
CREB3L2 RFC1 ARPP19 MAP3K13 GRIA3 FZD3 NPAS2 PURA CLASP1 ORMDL1 DHX38 C8orf44-SGK3 SP8 MYO16 GNAO1 IRS2 SGK3 SLC30A7 CNTNAP3B PLAGL1 EPAS1 ST13 SLC25A12 SMARCA5 ARID4B
CNOT8 SLC12A2 LPCAT4 EEIG2 RFFL SOS2 CRISPLD1 RGCC NSD3 TMBIM6 KIAA1549L RAB40C NPAS4 HOXD13 DCAF10 TMEM87B CEBPD SSH3 MYO9B RAVER2 PLXNA4 TSHZ1 RHO GABPA RIPOR2
TENT5A PRICKLE1 ADAMTS5 BAZ1B IPO11 SRSF5 SHC3 ZDHHC17 LRP1B TBL1X GDF10 ARHGEF39 SHPRH ANKS1B SPATA13 SYNCRIP VAV3 AGAP3 SIRPA KRAS MIX23 TAF4 PSPC1 KIF26A NHS
KCNH1 IGDCC4 GTPBP10 ADCYAP1 PBX1 SEC24C TAL1 SH3BGRL2 TAOK3 VDR SEZ6 LRRTM1 FRMD6 SYVN1 NR0B2 CMIP SLC7A14 ADRA2B OTP AFF4 RHBDD2 NLGN1 INTS10 HNRNPF TCEA1
BRD7 FLCN SMIM29 DCAF16 MPP3 CDK12 SLC43A2 PLCH1 LRRC55 GPR137C FDX1 SNRPA1 RIMBP2 AJUBA COL4A1 CERT1 ZIC1 PHLPP2 DPP10 MTFMT THOC2 PELI2 NFIA ATP5F1C SLC17A5
SAFB FAM241A ANAPC1 USP12 TTC17 ADARB2 ZNF148 CIAO2B BECN1 DCLK1 TSLP BFAR HS3ST1 GDPD1 TIMP2 DNAJB5 ZNF646 PDE8B TOPORS SOST DOCK4 DICER1 TES LHFPL6 MYBL1
LYSMD2 RUNX1 WBP11 IQGAP1 RIMKLA ZCCHC14 SHISA9 SUPT16H CCN3 COL11A1 CLK4 WDR45B SCN3B PURB ZNF292 KAT2B INTS2 DNAAF9 HMG20A CLCN6 NKTR ZSCAN21 TACC1 BUB1B ANKRD10
DYRK1A RHOBTB3 FBXW11 THBS2 ANO6 CWC22 PHF13 MRTFB CPEB4 PTPN14 RSRC2 KCNA1 RTL9 EPHA4 TMEM50A JAKMIP3 EXTL3 APC H3-3B MYF6 HSF2 TRRAP IL1RAP DDX6 IQSEC1
ORMDL3 TWIST1 SETD7 ZBTB39 TLK2 CACNB1 PPP1R8 SLMAP ELF5 E2F2 SLC35D1 MPRIP RERE COL23A1 ANO8 PTPN12 BCL3 CHST11 EPHA1 FZD10 KLHL5 TMEM108 FBXO32 SLC7A2 IL17D
KIF1B PFKFB2 FNBP1L WWC3 ZBTB34 ETNK2 OLIG2 MARCHF4 CDH6 NEXN WRAP73 ANOS1 ATP9A PTPRA DMP1 RAB11A CDK7 RTF1 PODXL PCBP2 NUP58 ARPC5 MFSD8 KDM4C EIF4E
HOXA7 PSMG4 MIA2 CNOT12 RBFOX1 ACBD5 SHISA3 FLNB NUDT21 ZFP36 ZFR SGCE HAS3 FKTN PAX6 ISM1 TNFRSF19 UTP23 ATAD2B DDX17 RCAN2 ARVCF YPEL2 RAB3GAP2 LMX1B
HIRA FAIM2 WAPL CAMTA1 KLF4 RHOT1 ATP6V0A2 ZNF367 IHH FZD7 SUN1 JUN MCRS1 SLC39A14 CHD9 KCNIP2 NOTUM TNFAIP2 SLC30A6 GDNF EPC2 SBNO1 RRAD KATNB1 PTX3
USP24 PLEKHG1 KIT LIX1 TACSTD2 OPCML PABPC1 RNF144A ZNF608 ADGRG2 PRRC1 CPLX2 KIF21A STK10 MRPS26 SYTL2 GUCD1 HMGB2 TOP2A UBE2Q1 BMP6 B3GALNT2 GJB2 NCAN CDK2
NFATC3 PTPN11 TMEM163 SLC35F2 CDH24 LRP2 LRP3 SPRED1 HNRNPU IER3IP1 KLHL1 NPAT KANK4 RAVER1 TCEAL1 USP54 BRINP3 CSMD1 ERG28 IDH1 SERP1 BAHD1 PLPPR4 TMA7 TFEC
SOCS6 ABHD10 STMN2 PLEKHA2 MCFD2 PSMB9 PPP1R26 NDEL1 NPTXR SIAH1 HIPK2 PDE2A NAF1 HDAC7 RORA PRNP ACKR3 TAFA1 ST18 GRIP1 IRX2 SMC4 GRM7 KANSL1 DERL1
UBE2B HMGN3 HMGN1 FGFR2 TGFBI KMT2C ARHGAP32 MTTP ATXN7 HYAL2 RAE1 SOX2 PPP2R5C CRLF3 HAPLN1 TFEB CNOT7 PPM1A TRIP11 SRGAP1 HNRNPDL SHROOM3 USP7 CALM2 PSMB4
ZBTB7C TAF4B UBA6 NEDD9 DENND4A LMNB2 FRS2 ACTR1B ATXN1L USP31 VPS37D CAST SETD1B CACUL1 TENM2 ZFP36L1 PRPF40A ATMIN CPSF7 FBXO3 DCUN1D5 LAMC1 SOX11 PRICKLE2 ADAMTS6
SEPTIN7 C9orf78 SYT2 MKNK2 FGFR1OP2 LRRN2 AHCTF1 GRK2 AGRN LAMP1 FOXO3 HNRNPH1 OLFML2A RETREG2 TRAF3IP2 LRRC58 EDEM1 CROCC CLDN4 SUMO1 TUBB2B TCF20 PGRMC1 FASTKD2 TTC28
DENND10 CXADR CALB1 SEC14L1 MBTD1 SLC6A14 PNN SLITRK3 MGAT3 RPRD1A GRIK3 ABCC1 ATP1A1 ATP8B4 SH3RF3 TJP1 SCAF8 CAT HEXIM1 ATP11B ZRANB1 E2F3 GNAI3 MYH10 STK26
MPDZ SRGAP2 PAPOLA COL24A1 PAFAH1B1 XPO1 CACNA1D NAB1 MTMR9 CCDC91 DESI2 EPHA3 CLYBL CBX6 MORC3 MMD USP30 PUM2 UBR1 OTX1 STK36 CHD7 NEU1 KREMEN1 MEF2A
CSMD2 CCDC61 MLLT10 MBD2 SCYL2 CREB3L1 TOP1 BTG2 UBE2J1 NOTCH3 IPMK TP53I11 NEGR1 PRKD3 SV2A KDM7A CNPPD1 ZC3H14 TIPRL KAZN MANF SPTSSA KHDRBS2 STC2 KCNJ4
LRRC59 BORCS7 TP73 CCNG2 SUB1 PCBP1 CLDN18 ITCH PFN2 EGR4 WWC2 PSKH1 KLF9 SECISBP2L REV3L ZMYND19 MYCN ANXA7 PPP6R2 SGIP1 NR2F2 SGCD ENC1 CLCN5 QTMAN
PNOC SMURF1 CTDP1 PLPP3 BHLHE40 AKAP13 PARP6 NDRG1 C11orf24 ANKIB1 ERCC6L2 SFPQ CCDC102A GPM6B UFL1 HERC4 HSPG2 PDCD10 ABHD4 SLC27A3 GRIK2 TCF4 ASS1 BRI3BP RPS6KA3
TIAM1 FLYWCH2 GNL1 DNAJC9 RMND5A ZMYM2 EIF4B MEGF11 SYT4 ERO1A UBA2 LRP8 SEL1L ZFPM2 PHAF1 TAF6 SLC71A2 SPTLC2 TRAF3 APPBP2 PCGF5 CA10 FSCN1 EIF5 ACVR1C
RELL1 ENPP4 HLX PPP1R15B PTPRT ZSWIM4 ASB7 SF3B2 TUBGCP3 ADAM17 TMEM258 USP9X NKX6-2 NRP1 PLPBP MTCL2 PRUNE1 FZD1 ADGRF5 CYRIB GNPNAT1 PPP1R2 CPSF2 TOMM70 SEPSECS
KDM6B RAP2C MARCHF8 ZBTB5 RERG DMXL1 RUNX3 SEMA3E ST3GAL5 CCDC47 OTUD1 PANK1 PCDHAC2 PCDHAC1 UGDH PCDHA10 PCDHA11 PCDHA12 PCDHA13 PARL MEF2C TMF1 GRHL2 PCDHA2 PCDHA3
PCDHA1 PCDHA6 PCDHA7 PCDHA4 PCDHA5 PCDHA8 PCDHA9 GRB7 ZIC2 ARC DENND2B BCLAF1 KCNA2 LSM5 ITGB8 CIPC ZFTA SMNDC1 SLC7A8 AHSA2P TUSC2 TASOR2 STK4 PCLAF KHDRBS3
CCNT2 ARHGEF33 TIA1 PDE7A SPTY2D1 SH3GLB1 SERINC1 ZNRF3 AKAP11 DDX5 TMEM215 MED4 FAM110B DPYSL2 SLC26A11 TNFAIP1 KCNB2 ZBTB6 FAM168A MIER1 UBAP2 SCN4A ID4 MINDY1 VPS13D
FAT3 ATP10D ZC3H12B BAIAP2L2 CNKSR2 MYOD1 FZD8 USP33 PDGFB GID8 PIKFYVE BRCA1 TPM3 AMBRA1 PLPPR2 GZF1 PPP2R5A NIPA2 RER1 DPY19L3 CEP85L SETBP1 RAB6B EFCAB14 HMGB3
SIPA1 LRP6 KLF5 DDHD1 CERS6 TSPAN18 KPNA3 QSER1 TMEM52B NABP1 SP5 CDK13 MBTPS1 CACNB4 KCNMB2 DNMT3B VASN ELOVL4 FKBP4 CBLL1 VAV2 EFHD1 PTBP3 ANKRD40 ABCA1
BMP3 RBM10 GAREM1 ZMPSTE24 ACSL3 TC2N PLOD3 TRABD2A MLXIPL MXI1 HDAC2 ALG9 ZC3H4 GPAT4 TFCP2L1 ANKRD44 AGFG1 FOXJ3 NUDT10 YY2 KTN1 FFAR4 CCDC141 NF1 PPFIA1
NXPH2 JAG2 KMT2D SSBP2 CREBZF THOC3 PGRMC2 MAGI1 XKR6 PCSK9 ZNF652 HDAC5 GXYLT1 FSTL1 XYLT1 EFNB2 UBE2N C4orf46 PAK5 BARX2 PTCH1 KRR1 NUCKS1 PFKP SFSWAP
MAGEF1 CCDC6 MIPOL1 HNRNPUL2 RRP1B STX4 PRKAB2 CHUK SPRY3 TMEM255A USF3 KAT5 PCDH7 CACNA1C RGS7BP SCARA5 TMEM196 SAMD4A ACTR3B TCAP GLG1 MGRN1 MSL1 TCF3 RAB21
PLXNB2 ZEB2 SLC26A4 SIX3 CLSTN1 RAB33B C11ORF48 RAPGEF2 FLRT2 MTPN KIAA1217 ZC3H6 HMGCS1 ATP1A2 VSTM2L ZBTB44 INSM2 SIK2 LRRC8D FLT3 RAB11FIP4 ARNT MYT1 SMC6 HOXC13
BCL11A UNC5C NSD2 SCN1A RELN THBD RAB22A SCN3A ARL6IP5 MAP2K7 KLHL28 ARHGEF18 RRN3 DNAJC6 CLIP2 ZIC3 PPM1H USP9Y ARCN1 TRABD2B AEBP2 LMOD3 GOLT1B NAP1L4 GEMIN4
CNST NEUROD1 LYPD6 CYGB HIGD1A PRSS22 KLHL24 C11orf87 TCAF1 IRAK3 MMGT1 TVP23C TOX YTHDF3 PHLDB1 HOXC11 ABI2 RAP1B TOB2 FUS PRDM12 CDKN1B SCN2A RBM12 MLLT1
IL2 RAB3GAP1 EZR TXN2 TADA3 IREB2 REEP1 EGLN1 HBEGF NUDT3 TENT4B ESRP2 KIF5C RPS10-NUDT3 PDE4A SPATA18 CTBP2 RNF111 FOXO1 SLC24A2 SBK1 SERPINF2 SPNS1 GPR85 STRN3
ST6GALNAC6 LMTK1 WNT16 PRELID3B DCC DLX2 CAMLG LHFPL3 UTP11 ETS2 NATD1 EYA1 ARHGEF26 NUDT11 TBC1D22B KIAA1671 MAL2 NKX2-2 INO80D RNF170 PPIB ARL13B MYCBP2 LRRC15 UPF1
FRAT1 SOWAHA RECK SKP1 RRAS2 EI24 SDK1 E2F7 SMCHD1 SOCS7 STARD3 KCTD10 PYGO2 NPTN MAEA MSTN MAP4K4 FGF5 NR4A1 TENM3 UBE2F SLC30A4 APLN NDST1 CRBN
COQ10B ZCCHC8 GCLC PTPRD PPP1R16B TRMT13 ZNF521 CALM1 PLEKHF2 RICTOR NREP NIPBL DNAJC16 PSD ZMYND11 DLG2 VASH2 CACNB2 SAP30L GPR155 BTAF1 TMEM9B TMEM47 JADE1 DLGAP1
ARHGAP44 CNBP FAM8A1 FIGNL2 HS3ST5 PDCD4 FUT8 GAD1 VEZF1 UNC13C WEE1 ADGRB3 FBXO11 NRCAM GOLM2 TMEM132D UBE2D3 KPNA4 BRPF1 GPT2 HYCC2 CCDC85C MARCHF6 SCARB2 CD5
SART3 SRPK2 PHF21A SUFU MED31 BRI3 SMAD4 CELF2 MEGF9 IMPG2 MARK4 ZNF516 ZNF276 NOL4L LY75 IKZF4 DENND4C PPP3R1 AKAP1 ELAVL3 MTCH1 ADCY2 BCLAF3 ARFGEF3 BPTF
ASCL1 TSHZ2 CDK14 TRPS1 PKNOX2 MYO6 ZNF609 USP46 ERGIC1 SSX2IP WWP2 REEP3 KCTD5 NEDD4L LCOR YWHAZ ADCY5 SMAD5 PRPF19 PHYHIPL DAB2IP NEO1 ERBB4 DDX3X NEBL
TMEM64 PIK3R3 FAF2 DYRK2 RNF138 MID1IP1 CRIM1 KBTBD6 CLSTN2 SRSF3 USP45 NFIX ZNF654 INPP5A MOSMO ITIH5 NAA15 ARHGEF12 PIGN FAR1 STON1 NCOA3 AP1S3 XIAP SIKE1
LMO7 MITF LYST YTHDC2 SLC33A1 SIN3A POGLUT1 CGNL1 UBN2 PDE4B RAB6A TAPT1 POU6F1 VANGL1 TBL2 STX2 ROBO1 SOX1 TAB3 STIMATE HCFC2 APH1B PPP3CA CHIC1 MAPK1IP1L
RIMS1 FOXP1 RASGRF1 ABCG4 PLCB4 FURIN CASZ1 PARVA SMPD3 RBM27 PHLDA1 NEUROD2 RDH10 PCGF3 MED13 NR3C2 GPR180 CREBBP BTG1 FBN1 FGFR3 PDE7B MICAL3 MTMR12 PAPOLG
RIC1 CTSS AMMECR1 MAPK1 ANP32A PDXDC1 BRD3 PREPL FAM120C PXN MON2 RAB14 MTDH ARID2 ATP2B1 DLC1 GPC6 MACROH2A1 NRXN2 NUDT4 HRH1 NEXMIF TELO2 PPIL6 ATP2B3
STX12 ZC3H12C PKIA ATRX ABL2 KLHL42 ESYT2 RRP15 TXLNG SUDS3 UNC5D FXR1 MARCKS ZNF236 FBXO45 CREB1 GPR88 KAT6B EPHA7 KLF3 NMT2 PRP4K ZFP36L2 ZBTB38 PERP
MID1 PJA2 ZFY TRIM33 ARID3B CAPRIN1 ACSL4 ANKRD52 APBB2 CTTNBP2NL AHR RXRA IRS1 LRRC8B RBMS1 MGA SLC4A1 NSUN4 CCSAP TM9SF3 GPR173 SSPN IL17RD JUND RNF150
PPP1CB DCAF5 IRF2BP2 DGKE SNTB1 ATP11A RLIM MTF1 ZFHX4 MAPT GABRB3 EBF1 TRIM25 NFAT5 SCAI HIPK1 DCX EXOC5 ZMAT3 RBBP4 IGF1R DNAL1 MYOCD ZFHX3 TECPR2
SMAD2 MAP3K2 FECH HNRNPA3 FBXW2 SELENOI ACVR1B RHOQ ICE2 PCDH11X VGLL3 EPB41L1 TENM1 LARP4B EFNA5 NFIB SLAIN2 MPP2 SH3TC2 BNC2 SEC62 BCL11B MOB1B LIN7C LRATD1
CALN1 PTGR3 KLF12 F11R BEND4 ACVR2B ZFX ANK3 SNX1 CISD2 RTL6 ZBTB7A PAG1 ONECUT2 LDLRAD4 ETV1 PHACTR4 GAB1 MED12L BRWD3 ZNF704 YAF2 LPGAT1 QKI RASAL2
INSR LGALS8 COL4A3 PAK2 KCTD12 NAA50 MCTP2 FUT9 SOBP KDM5A PPM1E PDPR SP4 BCAT1 TGFBR1 HLCS L2HGDH SLC1A2 ZDHHC3 THRB ZDHHC21 SLC35E2A RBFOX2 PSD3 MTMR3
GSE1 PHF14
